Organism: Mus musculus
Source: Alliance of Genome Resources disease annotations
Evidence codes: IEA electronic annotation

Associated genes (1):
- Mief2 (mitochondrial elongation factor 2): implicated via orthology, IEA based on MIEF2 (Hsa)

Disease: combined oxidative phosphorylation deficiency 49
A combined oxidative phosphorylation deficiency that has material basis in homozygous or compound heterozygous mutation in the MIEF2 gene on chromosome 17p11.2.
Identifier: DOID:0112110
Synonyms: COXPD49
Parent terms: is a autosomal recessive disease; is a combined oxidative phosphorylation deficiency
